PMC10119310-41598 2023 33059 MOESM4 ESM.xlsx-KEGG-geneset-MAPK14 MAPK14
Homo sapiens, Enrichr library Rummagene kinases

Study: PMC10119310
Set type: gene sets mined from supplementary tables of open-access papers
Resource: https://rummagene.com/

Genes (164):
UGT2B17 KIR2DS2 PSMC5 C7 RHOD CDIPT RXFP1 RFT1 KRAS COL2A1 FLNC KIR2DS1 CASP1 LAMC2 IFNA1 RRM1 CHIT1 ASNS MAP2K1 KIR2DL5A CTH DAO ETS1 HRAS IFNA17
PIP5K1B ATP6V1H IFNA14 NTHL1 GRIA2 ADCY3 IFNA8 SLC8A1 IFNA13 HLA-DRB1 PIPOX INPP5J GPX7 TARS2 WNT7B RFC1 SLC11A2 OGDHL HLA-DRB4 FLT4 OR5P3 TNFRSF1B KDR UGT1A10 KIR2DL1
LAMC1 CAMK2B EMD CYP2C9 IFNA16 PIK3R5 UGT1A5 IFNA6 NFKB1 UGT2B28 CASP3 PIK3CA KIR3DP1 CYP2C18 TP53 VDAC1 SMURF2 STX4 UGT2B11 KIR2DS4 C8A MLYCD FBXW8 PHKB UGT2B15
ABL1 CACNA1D IL13RA2 ADCY1 CER1 FLT3 UGT1A3 GSK3B KIR3DL3 KIR2DL2 CPEB1 UGT2B4 CYP2C19 KIR2DS3 PC KIR2DL5B AKR1B1 AKT3 SUCLG2 APOE IFNA21 NCK1 KIR3DL1 COX6C UGT1A9
TCF7L2 EHHADH PRF1 IFNA5 HMGCS2 KIR2DP1 VCAM1 UGT1A4 DGKG NUMBL IFNA10 C1GALT1C1 SCNN1B HLA-DRB3 ABCC8 HLA-DRA NFATC3 PLD1 HLA-DRB5 CREB1 IFNA7 PLK1 BDH2 UGT1A8 SHC4
PRIM1 ACTG1 NFKBIA KIR2DL3 UGT2B7 HLA-DQA2 RPL28 RAC1 IFNA4 SESN2 IFNA2 CD40LG KIR3DL2 STAT5B UGT1A1 JAK3 KIR3DS1 CFL1 KIR2DL4 TAF6 UGT2B10 HLA-DQA1 ASAH2 RPS6 AMPD2
PTGS2 LPAR1 CFL2 LCMT2 CLDN18 CHP2 UGT1A7 BPGM CHERP PLA2G5 ABCC1 ITGB2 KIR2DS5 APOC3
